GO term: retinol transport
Species: Danio rerio
Database: Gene Ontology annotations
Description: The directed movement of retinol into, out of or within a cell, or between cells, by means of some agent such as a transporter or pore. Retinol is vitamin A1, 2,6,6-trimethyl-1-(9'-hydroxy-3',7'-dimethylnona-1',3',5',7'-tetraenyl)cyclohex-1-ene, one of the three components that makes up vitamin A.
Identifier: GO:0034633
Synonyms: vitamin A1 transport
Parent terms: is a organic hydroxy compound transport; is a terpenoid transport
Aspect: biological process
Evidence codes: IBA biological aspect of ancestor; IDA direct assay

Genes annotated directly (2):
- stra6 (signaling receptor and transporter of retinol STRA6): acts upstream of or within, IDA PMID:27563101 | involved in, IBA
- stra6l (STRA6-like): acts upstream of or within, IDA PMID:29176573
